# AKT phosphorylates targets in the cytosol

Organism: Homo sapiens
Source: Harmonizome dataset Reactome Pathways 2014
Set type: pathway

Genes (13):
AKT1S1 GSK3B CHUK GSK3A CDKN1A AKT1 CASP9 AKT3 BAD AKT2 TSC2 MDM2 CDKN1B

Link: http://www.reactome.org/PathwayBrowser/#/R-HSA-198323
